GO term: fructose 6-phosphate aldolase activity
Species: Schizosaccharomyces pombe
Database: Gene Ontology annotations
Description: Catalysis of the reaction: D-fructose-6-phosphate = dihydroxyacetone + D-glyceraldehyde-3-phosphate.
Identifier: GO:0097023
Parent terms: is a aldehyde-lyase activity
Aspect: molecular function
Evidence codes: IEA electronic annotation; ISS sequence or structural similarity

Genes annotated directly (2):
- duf8901 (cobalt/nickel-dependent phosphatase): enables, ISS; IEA
- duf89 (cobalt/nickel-dependent phosphatase): enables, ISS; IEA
